Brain Edema
Homo sapiens, Harmonizome dataset CTD Gene-Disease Associations

Link: http://ctdbase.org/detail.go?type=disease&acc=MESH:D001929
Set type: disease
Association: gene-disease associations by manual literature curation
Measurement: association by literature curation

Genes (1685):
PLAU, MMP9, NOS2, MYL9, MYLK, S100B, BAX, CASP3, BCL2, TNF, MAPK3, CAT, MAPK1, RELA, IL6, FOS, JUN, EGR1, PTGS2, VEGFA, CCL2, HMOX1, AKT1, CDKN1A, CTNNB1,
FAS, SOD2, ABCB1, NFKB1, GSK3B, MYC, IL1B, DUSP1, BDNF, IGF1, COL1A1, AGT, NOS3, PARP1, MAPK8, VCAM1, TP53, DDIT3, JUNB, BCL2L1, CASP9, CCND1, RAC1, MAP2K2, TGFB1,
REN, EDN1, NOS1, MAP2K1, CCN2, CYP3A4, PRKCB, NFKBIA, BAD, STAT3, ICAM1, GFAP, NPY, EIF4EBP1, LPL, CXCL10, GSTM1, CYCS, MMP2, PCNA, NGF, ITGB1, TLR4, MMP3, FN1,
FGF2, IFNG, TFRC, MPO, CREB1, GPX1, MT1A, CASP8, ATF6, TAC1, GNAI2, FOSL2, IL10, CXCL1, HIF1A, ERN1, IL2, DRD2, NFE2L2, IGF1R, CDKN1B, THBS1, HSPA5, SOD1, POMC,
GSTP1, CXCL8, TH, SLC2A3, FYN, FOSB, CALCA, SGK1, PDK4, XBP1, BIRC5, SPARC, BTG2, SELP, CDC42, GAPDH, PLAT, CAV1, NR3C1, ATF3, CD44, FOSL1, CYBA, PRKCD, INS,
ABCC1, CKB, EGFR, GAD1, FOXO1, RAMP2, PER1, CDH1, SERPINE1, CYP2E1, PPP1R15A, SDC4, INSR, MAP2, TAGLN, CCL3, NCF1, NUPR1, ADAMTS1, IKBKB, SLC2A1, BMP4, E2F1, ALB, CDK2,
IGFBP5, G6PD, ACTB, MAPK14, NPPA, CLU, VIM, CX3CL1, ABCC2, BNIP3, MCL1, RB1, GLUL, MGLL, PTK2, BBC3, APP, TNFSF10, HSPB1, ADORA2A, ASNS, CYP1A2, LEP, SPP1, IL1A,
BID, COL3A1, CASP7, EDNRB, MAPK9, SRC, BAK1, RGS4, PRL, MAOA, CNR1, CRYAB, HSPA8, CASP12, PRKCZ, CTSL, ARC, IL12B, PPARA, HMGCS1, ATF4, ID2, STAT1, EDNRA, PPARD,
IL4, FASLG, IRS2, COL4A1, TGFBR1, ACHE, AIFM1, RGS2, GABRA1, PRKCE, TNFRSF11B, CD151, CDK4, HOMER1, CYBB, TNC, DUSP6, HSF1, NR4A1, RAF1, HSPD1, CCNE1, ADIPOR2, CFLAR, ACTA2,
MTOR, ANGPTL4, CCN1, KLF4, SLC1A2, KRT8, LDLR, CCND3, VCAN, PPARG, TNFRSF1A, PRKCA, AQP4, NOX4, SYP, INSIG1, MSMO1, NES, DRD1, ME1, GABRG2, LBP, GRIN2A, EIF2AK3, NDRG1,
MBP, MMP13, CXCR4, F3, CBLN1, SLC16A1, ENO1, H2AX, LITAF, SLC1A3, FKBP5, ABCC3, TRIB3, APOE, LAMC1, CTSB, ASS1, XDH, EGR2, CEBPB, CCL5, TIMP2, UCP2, PTGIS, XIAP,
CTSD, RPS6KB1, PDGFRB, ALDH1A1, EZR, COL1A2, STAR, TOB1, CALR, TGFBR2, TNFRSF10B, CXCL12, ABCG2, TNFSF11, PER2, ITGB5, CA2, UCHL1, MAP2K6, TIMP1, RHOA, EPHX2, LHB, NQO1, BMAL1,
KDR, NPPB, SIRT1, CCL4, ABCA1, EGF, TXN, ID1, TGFB3, CRH, IER3, CCNA2, PLK2, IRS1, IGF2, HDAC1, ANXA1, NEFH, PF4, CYP1A1, PLIN2, NR1I2, NPR1, ALDOA, CITED2,
ITPR1, EGR3, HSP90B1, STRIP2, SELE, SNCA, COL7A1, IL18, PTEN, ITGA5, CAPN1, CDKN1C, COL6A2, DSP, CCND2, RHOB, TSC22D1, INHBA, GSR, GJA1, GCNT2, LCN2, FBN1, COL18A1, GATA4,
MAPT, CDK1, SLC12A2, ALAD, ATM, NFKB2, HIGD1A, IFIT1, CYP1B1, TF, SCARB1, CD14, LAMB1, DDIT4, FABP4, PLEKHG1, COL13A1, PECAM1, SLC1A1, PLA2G2A, RXRG, HSP90AA1, CXCL2, HBEGF, SLC22A7,
CSRP3, CASP1, CNN2, ATP2A2, GDNF, POR, LDHA, F2, LDHB, GATA3, GAD2, RASA3, PENK, PKM, CLDN1, MAP1B, TRAF2, PHGDH, GSTO1, SMAD3, EPO, GADD45A, CAMK2A, NR2F1, FBLN1,
RXRA, JAK1, MAP3K5, NR3C2, CALB1, GSTA2, BCL2L11, TXNRD1, GSTM2, VLDLR, CCNB1, NCALD, RRM2, SERPINF1, CXCL5, ITGAM, SRXN1, SERPINB1, CSF2, MKI67, EHHADH, PLP1, SMAD2, SLC1A4, MMP1,
GSN, HSPA1B, TGFB2, OPRM1, GABRB3, IL2RA, CYP11A1, EIF5A, GUCY1A1, CYP2C9, ENO3, SC5D, FTL, B2M, KCND2, GCLC, NRP1, PCK1, SLC40A1, EIF2S1, OLR1, WNT5A, LPIN1, CDH2, ATP5F1D,
LMO7, IGFBP1, NDRG2, DUSP4, ESR1, GRIN2B, HCK, EYA2, SYT11, PPP3CA, KCNH2, TK1, SLC22A2, C3, HMGCS2, PPARGC1A, RAD23A, FOLR1, GATA6, ODC1, ANO3, ITGA6, DHRS3, ACOT1, SFPQ,
TGFBR3, GDF10, RPS2, FDFT1, BMP7, AVP, AGRN, AKR1C3, GLRX, EPHB3, ELMO1, GADD45G, PRKAR2B, SYNE1, CH25H, MAP4K4, SPSB1, HSPA1A, PRNP, G6PC1, EFNA1, EIF2A, CREBBP, ALDH2, EFNB3,
JUND, CP, CD86, PIK3R1, CDK5, EMP1, ARPP21, PCDH7, SRGN, MMP7, SPHK1, SOX9, MT1X, AKT2, EIF4G1, TNFAIP3, CD40, RUNX2, TRIM25, ACIN1, PCBP1, ACAA2, PLCG1, CBS, PXN,
CDC25A, CYP2B6, CHID1, MT2A, IGFBP3, PTK2B, TOMM70, PDLIM7, EIF4A1, HSD11B2, GPX2, IL17A, ROCK2, CALM1, SIGMAR1, APEX1, KLK6, NOVA1, CYP2D6, EEF1A1, PKLR, GRN, SLC30A1, SERPINH1, GRM1,
TGFA, NCF2, SCD, GRIK5, TSPAN4, FTH1, PDK1, GAP43, GH1, ITGB3, STK10, PBX2, SLC44A1, CAMK2D, LAMP2, FABP5, TMEM125, GUCY1B1, PRKAA2, TNFAIP6, CDKN2A, SLC17A6, MAPK4, DTX4, SERPINB2,
DHCR24, EPHA2, SMAD1, MT1E, TFDP1, SHH, GRIA2, ACTG2, AFP, CDKN3, UNG, CD36, ELK3, GRM5, UBE2I, IL1RN, GPX3, NCAN, APOA1, SULT1A1, OPRK1, PLTP, CAMK2B, MALAT1, CYP2C19,
S100A4, E2F5, ARHGAP5, VDR, MAPKAPK2, HAS2, GEM, ASAH1, BACE1, CD80, LIF, PCYOX1, AREG, ORM1, G0S2, ITGA2, ATF2, SLC25A33, ENTPD1, PAX3, COLEC12, NAT1, PDGFRA, HRAS, OCLN,
TNNI3, DNAJB9, SREBF1, IL12A, HMOX2, MAPK10, RPL23A, NDUFA5, FGA, NAMPT, HGF, ACACB, LYN, ARHGDIA, COL6A3, SP1, GSTM3, ACAN, INA, OGN, GNB2, KCNMA1, ATF5, ADIPOQ, HSPE1,
MAP1LC3B, GPT, UGT1A6, COIL, DGAT1, PKNOX2, VASP, PHLDA1, KIF1A, ATP1A3, SLC12A1, DNAJB1, FMO1, REL, FGF21, MMP14, FGFR1, BGLAP, CIRBP, ALCAM, ALAS1, FLT1, GNAS, VCL, OAT,
RORA, MEF2C, CKM, SQSTM1, BMP2, MTHFD2, CD40LG, TNFSF4, RRAS, PKP2, PPM1B, STAT5A, NRF1, ADORA1, IL10RB, CCR3, PRC1, ATRX, RARB, PDGFA, EIF5, ACP5, VGF, ADCY7, LRRFIP1,
PPP3R1, NFE2L1, GUCA1A, TRAF4, CTTN, MFAP4, CCPG1, VWF, NEDD9, UBC, CBR3, CHAC1, HDC, TYMS, COL2A1, ZFPM2, E2F4, TRPC1, CEBPD, FDX1, ATF7, CEBPA, ALOX5, HSD11B1, PDGFB,
ANXA4, HMGCR, MAFF, AGO2, S100A10, SLC19A1, GRIA1, NME1, NTS, GRIN1, BRD4, HERPUD1, CASP6, YWHAH, CORO1A, ERBB4, MAOB, STMN1, TIMP3, NFKBIB, HK2, KLF5, CALM2, IL6R, TUBA1A,
PDIA6, CAPN2, SYT4, LARP7, APAF1, PTHLH, STOM, PIK3R3, ADM, ID3, ABL1, PLPP3, GSTA3, KNG1, GSTT1, RORB, SLC2A8, FZD2, DKK1, IL33R, JAK2, ACACA, APOB, FSHB, THBD,
IL1R2, ATP1B3, BOK, COL12A1, TGM2, CCNG1, TLR2, PRDX1, SLC7A11, KIFAP3, DAPK1, PRKACB, RBP1, AGTR1, ECH1, GUSB, VDAC1, PVALB, TXNIP, BAG3, PRKAA1, PDYN, MSH2, SLC7A5, PON1,
GDF15, PLD1, RYR2, CHKA, CDH11, OLFML3, RDH10, RPS6KA1, QPRT, PLCB3, CREB3L3, PPP2R5A, KRT19, DNAJA1, PIM1, TTYH1, TPI1, IGFBP7, ANKRD1, MDK, FGG, PHB1, MADD, HPCAL4, NKX2-1,
SMAD9, SGCB, GNAL, PEX2, RERG, DVL1, PPM1G, RAD17, ANXA3, CYP26A1, SERPINA1, SOCS3, KLF9, CDC25B, ATP1A1, AKR1D1, KCND3, MYL7, PATJ, WIPF1, NEFL, ENC1, GLRB, DEPP1, SLC16A3,
CPS1, RGS8, FGB, SFRP2, PAWR, WIPI1, NTRK2, HNF4A, TNFRSF19, IGSF1, GPRC5C, PDLIM4, BTG1, BECN1, DFFA, RPS6KA3, HNF1A, HTR3A, PLAUR, SELENOP, CSF3R, TYK2, PDE10A, RASGRF1, RPLP1,
PKP4, PDE1A, SERPINA3, KRAS, ANGPT1, MDM2, GLRA2, MGMT, LEPR, CHEK1, CSNK2A1, SLC7A1, PSAP, LCK, SLC39A8, DLG4, GRIK2, SCG2, NR1H3, ITM2B, GAMT, HSD17B7, TFPI2, LGALS1, UBE2C,
SLC10A1, FASN, HPGD, PMAIP1, DBH, FLRT2, FGF12, NOL3, CD47, PPP2CA, PLD3, PCYT1A, THRA, UROS, RPS6KA4, HDDC2, CCL11, ACTC1, COL11A1, NR2F2, EEF2, A2M, ZFP36, ACE, PGK1,
CSF2RA, COL5A3, COL6A1, THY1, AMPD3, ARRDC3, MYBL2, HNRNPA2B1, IDI1, CYB5A, XRCC5, DDAH1, BCAT1, SOCS1, ITGB2, GCH1, F2R, PRLR, BAIAP2L1, SCN8A, CHRNE, RHOBTB3, MYOG, ENTPD3, CASP4,
NEUROG1, CSF1R, PHLDA2, MMP10, RRAD, SPTAN1, SLC22A8, NR4A2, PGD, PTGS1, ADAM19, MAT2A, ARL4C, HES5, SOD3, FGFR2, FHL1, EGLN3, SULT2A1, SIRT3, CD93, BMI1, PEA15, COL9A1, GRIN3B,
IL13, ARFIP1, SOWAHA, GALNT16, MYH6, ITGAV, SQLE, DHFR, SLC2A2, PRDX2, NR1I3, MUC5AC, WNT4, GSTA4, GNAO1, EDEM1, ATXN1, SMOC2, TJP1, GCLM, POU5F1, SLC2A5, S100A9, SCN1B, HHIP,
NTSR1, PFN1, TAF1D, PDLIM2, ATP6V1B2, ARAF, PDE4A, APOC3, DCAF6, UGT8, SLC27A2, RPSA, NRIP1, GLS, ADRB2, KCTD12, SMAD6, TANK, LBH, H1-10, MAP1LC3A, SLC12A3, RRBP1, KLF2, HSPA9,
BIRC3, CFD, CTSK, RETN, LYL1, FBXL3, CHAT, ACAT2, ADA, FKBP4, GBP2, PHF10, FUBP1, PLA2G12A, GALE, CYB5R2, FCGR2B, OGG1, SLC25A37, TCN2, GNG11, ELOVL3, ETFDH, TKT, NEFM,
GPAM, DGAT2, ELK1, TUBB3, SHOX2, S100A8, RBBP5, SLC75A1, FLNB, ST8SIA3, VGLL3, CSF2RB, PCOLCE, CYC1, NANOG, SULF1, SLC19A2, HACL1, PLCE1, ARHGEF7, CTSC, RELB, FBXO32, PDIA4, WEE1,
GABRB2, ITGAL, NBL1, PLOD3, SMAD7, ATP5PD, PFKFB3, PLPP1, HPCAL1, SPARCL1, ALDH9A1, GBP1, RARA, UBE2L6, SULT1C2, ANXA2, KRT18, ADRB1, BNIP3L, RAD50, PCK2, HLA-A, RFLNB, DLL4, GLOD4,
PPBP, CAVIN3, PRKCH, XRCC1, TMED1, UCP1, ANXA5, CHUK, AHR, TAT, CD9, BMP1, HNRNPDL, SERPINB9, TM7SF2, RHOU, PSMC6, ST13, CD4, BAZ1A, FABP1, CD68, IGFBP4, FNDC3A, TPM3,
ERBB3, RGS13, YTHDF2, GTF2A2, ACAD8, ELMOD3, MDFIC, QARS, AMY2A, AIMP2, HPS1, TFAP4, CREB3, BIRC2, KEAP1, H6PD, DSC2, NET1, ST3GAL1, KDELR3, HSPB6, GPNMB, NR4A3, EP300, IL5,
ACSL1, PLG, TOP2A, MKNK2, CACNA2D1, PDHB, MAP3K7, ALOX12, POU2F1, CYP19A1, GABRA3, NR1D1, CKS2, REM2, TMEM63A, DNMBP, SOCS2, MOG, RND2, GRWD1, SOX7, SEMA3E, ARL8B, CCNB2, SMPD1,
IFI30, PFKM, PABPC1, MT-CO2, ACSL6, GM2A, MGST1, IL6ST, HADH, ACTN1, STAT5B, INHA, SHMT2, UBB, SLIT2, DBN1, DLAT, CCNL1, CYP3A5, HTR2C, MARCKS, NDUFA9, ARHGEF1, PMP22, CHEK2,
SLC2A4, TRIM2, PSAT1, NPM1, CDKN2C, GLDC, H19, LSP1, DPP4, CYP51A1, ENDOG, GPAT3, RAC2, MRC1, ASPA, CELF2, RETSAT, ILK, ZC3H13, COL10A1, GPR88, KIDINS220, WNT1, CTSA, ARHGAP45,
PNMT, SDAD1, FST, RET, OSBPL8, PTGES, ZNF207, SEPTIN8, SERTAD4, TRIP10, NAV1, ACO2, CALM3, CDH13, SLCO2A1, LOXL1, SFTPC, ADRA1B, MYBPH, TRPM6, AIF1L, NIN, CRTAP, EPOR, EMCN,
RAMP1, SPRR1B, ARHGEF12, RBM4, MAPRE3, PIGA, IRF9, RPL26, CYP7B1, BAMBI, NOCT, GFRA1, SLC11A2, DDC, CCNG2, TSPO, USP18, SLC4A4, TMSB4X, IHH, PEX11A, ANXA6, ZFP36L2, MX2, PNRC1,
EIF2AK2, RAB31, SPRY2, AKR1B1, CYP27A1, ACLY, GCK, GHR, GRM3, ABTB3, HSBP1, HPCA, EBPL, RHEBL1, DGKZ, NAPA, CETN3, CLSTN1, SP110, AK5, C1QTNF5, IGFBP2, CALD1, IFITM1, ANGPT2,
TIA1, S100A6, ATP1A2, CTSH, PPL, TNFAIP2, TUBA4A, ENPP2, PDE4B, PLCD4, GRIK1, ITM2C, SPTBN2, PCBD1, GOLGA2, PAK6, DOK4, CCR2, GCG, HES1, ACKR3, BHLHE40, ELOVL6, PLK4, NQO2,
P4HA1, NTRK1, IDH3A, CRTAC1, SLC52A2, CPT1A, RCSD1, TSC22D3, SFRP1, GTSE1, FOXP1, TNFRSF1B, HSPA4, CBX1, GPR19, WASF2, HEXIM1, GNS, HNRNPC, CELSR1, FKBP1A, EEF1G, LUM, GABBR1, FAT1,
NINJ1, SRM, IFRD1, ARG2, LSS, IGF2R, TBXA2R, WARS1, COL5A2, SNAI2, CD63, HADHB, ALDH7A1, PSMB8, NRXN3, PRRC2C, DDHD1, APLP1, RALGPS2, TLE3, ANXA11, DHCR7, HNF1B, RPS9, CYP2A6,
FDPS, GABRB1, PRKG1, STC1, GRID2, NCOA3, FOXA2, AURKA, ACADM, EPX, PLLP, HSPB3, RNASE1, UBE2K, FAABTP, SEMA4A, PSMB9, ACTN2, FLRT3, ELN, TSC2, MCC, MOCS1, APOBEC1, PIP5K1B,
HSP90AB1, AKR1C1, ACADVL, TGM1, ACADL, TNFSF9, SFTPB, PSMC5, ATR, GNAI1, TUBB2A, INSIG2, TNFRSF12A, PPP5C, PFDN5, NAA15, SEPTIN4, IDS, SLC17A5, UBE2J1, PPP2R5C, SOCS5, HTATIP2, STAT6, MAP2K4,
OXT, SLC6A6, NRG1, HSD3B1, AQP1, CCNE2, NHERF1, KRT17, NFAT5, CGA, APOA2, FMO3, ABCC12, SLC4A1AP, CTRB1, ASTN1, HCRT, ZFAND5, SLC32A1, NPC1L1, PDIA3, PPAN, GPRC5B, CRY2, NELL2,
ABCC4, COL4A6, SMARCA5, MORF4L2, PHLDB1, GIPC1, ALAS2, NCAM1, MAP2K3, BMP6, MTHFR, SERPINE2, NUCLEOLIN, CTH, S1PR1, RUNX1, IFNGR1, TPM1, HSPA1L, PPP1R12A, GLUD1, PARK7, AK4, SMAD4, PAX6,
GSTK1, PNPLA2, LTB, PTPRZ1, NDUFA13, WNT3A, ADAMTS4, MUTYH, TMEM163, FOXN3, FOXO3, DNAJB5, TENM3, EML4, CYP2C8, ATP7A, S100A11, SORD, ACOT2, IL1R1, PLOD2, KCNIP2, TRPV1, OSM, GRM2,
RPH3A, GHRL, NCF4, VASN, CCAR1, BCL6B, PLXNB2, EIF2B4, NTHL1, PARVA, ABAT, SIDT1, CRKL, MAP3K8, SP2, TUBB6, EHBP1, RCAN1, PCYT1B, ANKRD13A, KLF6, NR0B2, UGT1A1, DAB2, GPD1,
FABP7, CYB5R3, CEACAM1, LPCAT3, USP9X, KIF3A, TMED9, TRIM28, JAM2, NPTX2, COL15A1, EVL, FCGRT, VAMP1, RBM12, CLDN11, VAV2, BMPER, TLN2, DRAM1, MEF2D, ANPEP, PYGL, LEF1, RPS6,
ETS2, SDC2, LAMC2, ACSL4, INPP1, GRK6, FNTB, EFEMP2, POLR1B, COX15, KCNB1, FILIP1L, NDUFS8, CASP2, NKX2-2, FRMD4B, SLC4A3, CRYBB1, ATPAF2, CRYBA4, DDX51, MSGN1, FAM241A, MAFB, RAX,
SLC1A5, PGR, SDC1, ZEB1, TGIF1, SYT1, NFATC4, ARPP19, DDX6, ITPKA, CD81, PITX2, GOSR2, MLEC, NME7, LRBA, PTPRN, SF3B1, DPP3, EFHD2, PMM1, PRDM2, MYO5B, ARG1, CRP,
TAP1, SLC31A1, RND3, ETS1, NT5E, IRF7, TAP2, CHRNA4, PRPH, CDC14B, NPL, CHD2, CCN4, NRN1, PPIC, MAPKAPK3, LIMCH1, ATP5F1A, ALDH1L2, OMD, TCF12, NRGN, SPAG9, MAP2K7, PRPS1,
MYO1E, DTNA, TJP3, TRA2A, HEXA, CYP4A11, ADAMTS9, TUFM, KLF13, GAS2, PICALM, SELENOM, MAP7, ALOX5AP, SLC20A2, CXXC5, GEMIN8, TMEM69, TMEM88, SGCE, PMEL, DDX31, WDR48, AGER, DDX59,
KPNA2, ISG15, TAX1BP3, GTPBP2, SARS1, IRF8, DNAJC12, XPO1, STEAP1, STXBP1, MET, SNAI1, HEXB, PON2, MYCN, CFTR, RGN, CCNF, CD74, ARNT, DAP3, ARHGAP29, RUNX1T1, GABRD, DDR2,
HINT1, SLC4A7, POLE, GALM, GJA4, MYBL1, MBNL1, S1PR3, HEBP2, BZW1
